HIPK2 (homeodomain interacting protein kinase 2)
Homo sapiens, KEA3, PIPs library

Content: binding partners predicted by PIPs

Interacting proteins (10):
- SMAD3 (SMAD family member 3)
- LIMK1 (LIM domain kinase 1)
- SIAH2 (siah E3 ubiquitin protein ligase 2)
- RAD50 (RAD50 double strand break repair protein)
- YWHAE (tyrosine 3-monooxygenase/tryptophan 5-monooxygenase activation protein epsilon)
- TGFBR1 (transforming growth factor beta receptor 1)
- MTMR3 (myotubularin related protein 3)
- TUBA4A (tubulin alpha 4a)
- SKI (SKI proto-oncogene)
- SMAD2 (SMAD family member 2)
